ARHGEF7-AS1
Homo sapiens, Enrichr library lncHUB lncRNA Co-Expression

Set type: genes whose expression correlates most with the named gene across public RNA-seq samples
Resource: https://amp.pharm.mssm.edu/lnchub/

Genes (100):
ACACB, ADAM22, ADD1, ADGRB3, ADGRL3, AMIGO1, APBB1, APC, ARHGEF7, ARHGEF9, ARMCX4, ATL1, C14orf132, CADM2, CD300LG, CDS2, CEP68, CLASP2, CRMP1, CRY2, CSRNP3, CTIF, CXXC4, DENND5A, DENND5B,
DIP2C, DIXDC1, DNAJC18, DNM3, DPP6, EBF1, FAM13C, FAM168A, FAM168B, FBXW11, FRY, GPRASP2, HCFC2, HIPK2, IGIP, ITSN1, KBTBD6, KCNB1, KCNIP2, KIAA0232, KIAA0408, KIDINS220, KIF1B, LPL, MAML2,
MAP2, MAPT, MPDZ, MTCL3, NAP1L3, NBEA, NCAM1, NCOA1, NOL4, NOVA2, NRXN1, OPHN1, PAFAH1B1, PHYHIPL, PJA2, PLEKHM3, PNMA1, POU6F1, PPM1L, PTPN11, QKI, RAP2A, RBSN, RNF180, RUFY3,
S1PR1, SAP30L, SBF2, SCAMP5, SERINC1, SETBP1, SGSM1, SIK2, SORBS1, SPARCL1, SYT11, TCF12, TCF4, TLN2, TMOD2, TRIM23, TSPYL4, WASF3, WDFY3, WDR7, ZDHHC15, ZEB1, ZHX3, ZNF25, ZNF510
